Organism: Homo sapiens
Source: miEAA, miRTarBase mature

microRNAs (1):
hsa-miR-26b-5p

microRNA set: MNAT1
